Organism: Homo sapiens
Source: Harmonizome dataset GeneRIF Biological Term Annotations
Set type: biological term
Association: gene-biological term associations from literature-supported statements describing functions of genes
Measurement: association by literature curation

Genes (61):
- F2R (coagulation factor II thrombin receptor)
- ADIPOQ (adiponectin, C1Q and collagen domain containing)
- PPARGC1A (PPARG coactivator 1 alpha)
- NOS3 (nitric oxide synthase 3)
- PLN (phospholamban)
- MT-TL1 (mitochondrially encoded tRNA leucine 1 (UUA/G))
- RB1 (RB transcriptional corepressor 1)
- IL21R (interleukin 21 receptor)
- CDK6 (cyclin dependent kinase 6)
- ITGB6 (integrin subunit beta 6)
- IL6ST (interleukin 6 cytokine family signal transducer)
- CXCL12 (C-X-C motif chemokine ligand 12)
- IL6 (interleukin 6)
- SLC4A1 (solute carrier family 4 member 1 (Diego blood group))
- HFE (homeostatic iron regulator)
- PABPC5 (poly(A) binding protein cytoplasmic 5)
- CTSL (cathepsin L)
- DIABLO (diablo IAP-binding mitochondrial protein)
- F2RL3 (F2R like thrombin or trypsin receptor 3)
- GSTM1 (glutathione S-transferase mu 1)
- SPP1 (secreted phosphoprotein 1)
- CRH (corticotropin releasing hormone)
- GRN (granulin precursor)
- SCN4A (sodium voltage-gated channel alpha subunit 4)
- CDK4 (cyclin dependent kinase 4)
- CCND2 (cyclin D2)
- IL6R (interleukin 6 receptor)
- LEP (leptin)
- CTSB (cathepsin B)
- FADS1 (fatty acid desaturase 1)
- GGA2 (golgi associated, gamma adaptin ear containing, ARF binding protein 2)
- BMPR2 (bone morphogenetic protein receptor type 2)
- ATP2B4 (ATPase plasma membrane Ca2+ transporting 4)
- CTSD (cathepsin D)
- TNNT2 (troponin T2, cardiac type)
- TSHR (thyroid stimulating hormone receptor)
- PTPN11 (protein tyrosine phosphatase non-receptor type 11)
- CYP27A1 (cytochrome P450 family 27 subfamily A member 1)
- IL27 (interleukin 27)
- FMR1 (fragile X messenger ribonucleoprotein 1)
- NHERF1 (NHERF family PDZ scaffold protein 1)
- GSTM2 (glutathione S-transferase mu 2)
- TNF (tumor necrosis factor)
- PABPN1 (poly(A) binding protein nuclear 1)
- FXR2 (FMR1 autosomal homolog 2)
- ATM (ATM serine/threonine kinase)
- TIMP3 (TIMP metallopeptidase inhibitor 3)
- AKT1 (AKT serine/threonine kinase 1)
- IKZF1 (IKAROS family zinc finger 1)
- EBI3 (Epstein-Barr virus induced 3)
- FXR1 (FMR1 autosomal homolog 1)
- STAT3 (signal transducer and activator of transcription 3)
- CCND1 (cyclin D1)
- CHST14 (carbohydrate sulfotransferase 14)
- F2 (coagulation factor II, thrombin)
- TKFC (triokinase and FMN cyclase)
- PDZK1 (PDZ domain containing 1)
- NHERF2 (NHERF family PDZ scaffold protein 2)
- FADS2 (fatty acid desaturase 2)
- PABPC4 (poly(A) binding protein cytoplasmic 4)
- CYP27B1 (cytochrome P450 family 27 subfamily B member 1)

Gene set: compensated
